retinitis pigmentosa 79
Rattus norvegicus, Alliance of Genome Resources disease annotations

A retinitis pigmentosa that has material basis in heterozygous mutation in the HK1 gene on chromosome 10q22.

Identifier: DOID:0061108
Synonyms: RP79
Parent terms: is a autosomal dominant disease; is a retinitis pigmentosa
Evidence codes: IEA electronic annotation

Associated genes (1):
- Hk1 (hexokinase 1): implicated via orthology, IEA based on HK1 (Hsa)
